Organism: Homo sapiens
Source: miEAA, GO Annotations indirect mature

microRNAs (158):
hsa-miR-100-5p hsa-miR-103a-3p hsa-miR-106a-5p hsa-miR-106b-5p hsa-miR-107 hsa-miR-1184 hsa-miR-122-3p hsa-miR-1238-3p hsa-miR-124-3p hsa-miR-1247-3p hsa-miR-1261 hsa-miR-1273h-5p hsa-miR-1293 hsa-miR-1304-3p hsa-miR-1307-3p hsa-miR-149-3p hsa-miR-17-5p hsa-miR-181a-5p hsa-miR-181b-5p hsa-miR-181c-5p hsa-miR-181d-5p hsa-miR-1911-3p hsa-miR-1915-3p hsa-miR-192-5p hsa-miR-194-5p
hsa-miR-1976 hsa-miR-199a-3p hsa-miR-199a-5p hsa-miR-19a-3p hsa-miR-19b-3p hsa-miR-203a-3p hsa-miR-208a-5p hsa-miR-208b-5p hsa-miR-20a-5p hsa-miR-20b-5p hsa-miR-2276-3p hsa-miR-26a-5p hsa-miR-26b-5p hsa-miR-30a-5p hsa-miR-30b-3p hsa-miR-3140-3p hsa-miR-3161 hsa-miR-3163 hsa-miR-3195 hsa-miR-3199 hsa-miR-3201 hsa-miR-324-3p hsa-miR-328-3p hsa-miR-338-5p hsa-miR-34a-5p
hsa-miR-34b-5p hsa-miR-34c-5p hsa-miR-3529-3p hsa-miR-3609 hsa-miR-363-5p hsa-miR-365a-5p hsa-miR-365b-5p hsa-miR-3661 hsa-miR-3689a-3p hsa-miR-3689a-5p hsa-miR-3689b-3p hsa-miR-3689b-5p hsa-miR-3689c hsa-miR-3689e hsa-miR-3689f hsa-miR-3692-3p hsa-miR-374a-5p hsa-miR-376a-3p hsa-miR-377-5p hsa-miR-3973 hsa-miR-4267 hsa-miR-4277 hsa-miR-4279 hsa-miR-4284 hsa-miR-4418
hsa-miR-4463 hsa-miR-4468 hsa-miR-4481 hsa-miR-4483 hsa-miR-449a hsa-miR-449b-5p hsa-miR-4504 hsa-miR-4514 hsa-miR-4517 hsa-miR-4638-5p hsa-miR-4645-5p hsa-miR-4648 hsa-miR-4673 hsa-miR-4691-5p hsa-miR-4692 hsa-miR-4722-3p hsa-miR-4722-5p hsa-miR-4726-3p hsa-miR-4728-5p hsa-miR-4745-5p hsa-miR-4791 hsa-miR-4796-3p hsa-miR-485-5p hsa-miR-498-5p hsa-miR-5004-3p
hsa-miR-508-3p hsa-miR-509-3-5p hsa-miR-509-5p hsa-miR-5193 hsa-miR-519d-3p hsa-miR-520g-3p hsa-miR-520h hsa-miR-526b-3p hsa-miR-548ah-5p hsa-miR-548au-3p hsa-miR-549a-3p hsa-miR-552-3p hsa-miR-556-5p hsa-miR-5571-5p hsa-miR-584-3p hsa-miR-603 hsa-miR-6086 hsa-miR-6127 hsa-miR-6165 hsa-miR-627-3p hsa-miR-631 hsa-miR-660-3p hsa-miR-670-3p hsa-miR-6727-3p hsa-miR-6741-3p
hsa-miR-6745 hsa-miR-6747-3p hsa-miR-6748-5p hsa-miR-6749-3p hsa-miR-6753-5p hsa-miR-6756-5p hsa-miR-6764-5p hsa-miR-6766-5p hsa-miR-6778-3p hsa-miR-6779-5p hsa-miR-6780a-5p hsa-miR-6785-5p hsa-miR-6792-3p hsa-miR-6799-5p hsa-miR-6809-5p hsa-miR-6840-3p hsa-miR-6871-5p hsa-miR-6883-5p hsa-miR-6884-5p hsa-miR-6890-3p hsa-miR-7-5p hsa-miR-7106-5p hsa-miR-7156-3p hsa-miR-744-5p hsa-miR-766-5p
hsa-miR-769-3p hsa-miR-7977 hsa-miR-8052 hsa-miR-8070 hsa-miR-873-5p hsa-miR-877-5p hsa-miR-92b-5p hsa-miR-93-5p

microRNA set: receptor-mediated endocytosis of virus by host cell (GO:0019065)
